# protein-lipid complex

Organism: Saccharomyces cerevisiae S288C
Source: Gene Ontology annotations
Aspect: cellular component
Evidence codes: IMP mutant phenotype

A macromolecular complex containing separate protein and lipid molecules. Separate in this context means not covalently bound to each other.

Genes annotated directly (1):
- SNX3 (Snx3p): part of, IMP PMID:14514667

Identifier: GO:0032994
Parent terms: is a protein-containing complex
